Organism: Homo sapiens
Source: Harmonizome dataset PFOCR Pathway Figure Associations 2024
Set type: pathway
Association: protein-pathway associations extracted from figures in published literature
Measurement: association by literature curation

Genes (12):
- BAD (BCL2 associated agonist of cell death)
- EIF4E (eukaryotic translation initiation factor 4E)
- FOS (Fos proto-oncogene, AP-1 transcription factor subunit)
- ILK (integrin linked kinase)
- JUN (Jun proto-oncogene, AP-1 transcription factor subunit)
- MTOR (mechanistic target of rapamycin kinase)
- PTEN (phosphatase and tensin homolog)
- RAI1 (retinoic acid induced 1)
- RHEB (Ras homolog, mTORC1 binding)
- SRC (SRC proto-oncogene, non-receptor tyrosine kinase)
- TSC1 (TSC complex subunit 1)
- TSC2 (TSC complex subunit 2)

Gene list: PMC2583357__F1
ALTERATION OF AKT ACTIVITY INCREASES CHEMOTHERAPEUTIC DRUG AND HORMONAL RESISTANCE IN BREAST CANCER YET CONFERS AN ACHILLES HEEL BY SENSITIZATION TO TARGETED THERAPY (Pathway Figure Optical Character Recognition, )
Study: PMC2583357
Link: https://pfocr.wikipathways.org/figures/PMC2583357__F1.html
